trimethyllysine dioxygenase activity
Sus scrofa, Gene Ontology annotations

Catalysis of the reaction: 2-oxoglutarate + N(6),N(6),N(6)-trimethyl-L-lysine + O2 = 3-hydroxy-N(6),N(6),N(6)-trimethyl-L-lysine + CO2 + succinate.

Identifier: GO:0050353
Parent terms: is a 2-oxoglutarate-dependent dioxygenase activity
Aspect: molecular function
Evidence codes: IEA electronic annotation

Genes annotated directly (1):
- TMLHE (trimethyllysine hydroxylase, epsilon): enables, IEA
